# abnormal circulating thyroxine level

Organism: Mus musculus (genes given as human orthologs)
Source: Harmonizome dataset MPO Gene-Phenotype Associations
Set type: phenotype
Association: gene-phenotype associations from phenotyping studies of knockout mice
Measurement: association by various assays depending on phenotype

anomaly in the blood concentration of the major hormone derived from the thyroid gland that normally affects cellular metabolism (Mammalian Phenotype Ontology, MP_0005475)

Genes (38):
- DUOX2 (dual oxidase 2)
- GHR (growth hormone receptor)
- TRH (thyrotropin releasing hormone)
- TG (thyroglobulin)
- AGRP (agouti related neuropeptide)
- WDR37 (WD repeat domain 37)
- POMC (proopiomelanocortin)
- CRYM (crystallin mu)
- MED1 (mediator complex subunit 1)
- TPST2 (tyrosylprotein sulfotransferase 2)
- NCOA1 (nuclear receptor coactivator 1)
- CAND2 (cullin associated and neddylation dissociated 2 (putative))
- RUNX2 (RUNX family transcription factor 2)
- TRHR (thyrotropin releasing hormone receptor)
- B4GALT1 (beta-1,4-galactosyltransferase 1)
- THRA (thyroid hormone receptor alpha)
- UCP1 (uncoupling protein 1)
- LHX3 (LIM homeobox 3)
- DIO3 (iodothyronine deiodinase 3)
- THRB (thyroid hormone receptor beta)
- CYBA (cytochrome b-245 alpha chain)
- PAX8 (paired box 8)
- DIO2 (iodothyronine deiodinase 2)
- KLC2 (kinesin light chain 2)
- GCNT4 (glucosaminyl (N-acetyl) transferase 4)
- VGF (VGF nerve growth factor inducible)
- AKT1 (AKT serine/threonine kinase 1)
- GPD2 (glycerol-3-phosphate dehydrogenase 2)
- TTR (transthyretin)
- SLC16A2 (solute carrier family 16 member 2)
- NCOR1 (nuclear receptor corepressor 1)
- DIO1 (iodothyronine deiodinase 1)
- SIRT1 (sirtuin 1)
- TSHR (thyroid stimulating hormone receptor)
- OAT (ornithine aminotransferase)
- PDYN (prodynorphin)
- LEPROT (leptin receptor overlapping transcript)
- ITPRID2 (ITPR interacting domain containing 2)

Link: http://www.informatics.jax.org/searches/Phat.cgi?id=MP:0005475
